Compounds and their targets, Probes & Drugs
Organism: Homo sapiens

Firuglipel: GPR119 (agonist; biochemical pActivity 7.29; cellular pActivity 7.29)
ADP-597: GPR119 (agonist; biochemical pActivity 7.3); CYP2C9 (biochemical pActivity 5.17); KCNH2 (biochemical pActivity 4.89)
PMID21273063C36: GPR119 (agonist; biochemical pActivity 7.72)
PMID21536438C20f: GPR119 (agonist; biochemical pActivity 7.74)
PMID22545772C42: GPR119 (agonist; biochemical pActivity 8.1)
AR 231453: GPR119 (agonist; biochemical pActivity 8.2; cellular pActivity 6.19)
PMID21536438C36j: GPR119 (agonist; biochemical pActivity 8.52)
YH18968: GPR119 (agonist; biochemical pActivity 8.55)
PMID21939274C2: GPR119 (agonist; biochemical pActivity 8.77)
PMID21444206C3a: GPR119 (agonist; biochemical pActivity 8.96)
PMID21444206C3j: GPR119 (agonist; biochemical pActivity 9.05)
compound 29a [PMID: 21444206]: GPR119 (agonist; biochemical pActivity 9.15)
PMID21444206C23: GPR119 (agonist; biochemical pActivity 9.22)
PMID21444206C8g: GPR119 (agonist; biochemical pActivity 9.3)
DA-1241: GPR119 (biochemical pActivity 7.85)
PD128408: GPR119 (biochemical pActivity 7.97)
PD218977: GPR119 (cellular pActivity 6.5)
PD230726: GPR119 (cellular pActivity 6.51)
PD242821: GPR119 (cellular pActivity 7.6)
PD242456: GPR119 (cellular pActivity 7.66)
PD242825: GPR119 (cellular pActivity 7.89)
PD242906: GPR119 (cellular pActivity 8.06)
PD241899: GPR119 (cellular pActivity 8.22)
PD241905: GPR119 (cellular pActivity 8.22)
PD242574: GPR119 (cellular pActivity 8.51)
PD242026: GPR119 (cellular pActivity 9.0)
PD005367: GPR132 (agonist; biochemical pActivity 5.7); PPARG (inhibitor)
NOX-6-7: GPR132 (agonist; biochemical pActivity 7.3)
T-10418: GPR132 (agonist; cellular pActivity 5.6); CMKLR2 (cellular pActivity 6.9); CMKLR1 (cellular pActivity 7.15)
NOX-6-18: GPR132 (antagonist; biochemical pActivity 7.77)
LP-360924: GPR139 (agonist)
Zelatriazin: GPR139 (agonist; biochemical pActivity 7.29; cellular pActivity 7.66)
PMID24900311C1a: GPR139 (agonist; biochemical pActivity 7.41)
JNJ 63533054: GPR139 (agonist; biochemical pActivity 7.62; cellular pActivity 7.8)
LP-471756: GPR139 (antagonist; biochemical pActivity 6.19)
NCRW0105-E06: GPR139 (antagonist; biochemical pActivity 6.29)
NCRW0005-F05: GPR139 (antagonist; biochemical pActivity 6.68)
PD242078: GPR139 (biochemical pActivity 5.25; cellular pActivity 7.52)
PD242164: GPR139 (biochemical pActivity 5.87; cellular pActivity 7.48)
PD243143: GPR139 (biochemical pActivity 5.93; cellular pActivity 7.48)
